Set: MP_ABNORMAL_NEUROPORE_MORPHOLOGY
Species: Mus musculus
Database: MSigDB 2026.2.Mm, Mammalian Phenotype Ontology
Description: any structural anomaly of either the anterior or posterior temporary opening leading from the central canal of the embryonic neural tube to the exterior; the anterior and posterior neuropores connect the lumen of the neural tube with the amniotic cavity
Exact source: MP:0012542

Members (90):
T Chp1 Gatad2a Rprd2 Celsr1 Rgma Mks1 Ift46 Gli3 Zfp568 Mttp Zic2 Gcm2 Ccdc160 Luzp1 Got2 Rere Lmo4 Pax2 Rpl38 Emg1 Flrt3 Hes1 Fzd3 Axin1
Rab23 Gldc Aldh1a2 Amt Ehbp1 Crebbp Pip5k1c Vcl Pdgfra Dnmt3b Msgn1 Kat2a Ppox Atp1b1 Arhgap35 Tmem67 Ovol2 Alx1 Calr Plxnb2 Zmym2 Arhgef7 Gcn1 Smad5 Tsc2
Slc25a32 Tulp3 Cc2d2a Mgat1 Kctd5 Hus1 Trim71 Efna5 Elp1 Slc30a9 Urm1 Csnk2a1 Nog Patz1 Csk Ybx1 Nr6a1 Gas2l2 Grhl2 Arpc5 Adnp Ift57 Arpc1a Bmp2 Kdm2b
Fdft1 Tmem132a Txn2 Lama5 Sp8 Ptch1 Pax3 Tedc2 Jarid2 Tet1 Rtel1 Tfap2a Por Unc5b Folr1
